R(+)-Butylindazone
Homo sapiens, Probes & Drugs

Targets (7):
- BLM (BLM RecQ like helicase): biochemical pActivity 4.65
- GMNN (geminin DNA replication inhibitor): biochemical pActivity 4.95
- KMT2A (lysine methyltransferase 2A): biochemical pActivity 4.85
- LMNA (lamin A/C): biochemical pActivity 4.9
- MEN1 (menin 1): biochemical pActivity 4.85
- NFO: biochemical pActivity 5.45
- NPSR1 (neuropeptide S receptor 1): biochemical pActivity 5.0
